Organism: Homo sapiens
Source: DisGeNET, all sources
Class: Neoplastic Process

Score below 0.1, mostly text-mined (63):
- EGFR (epidermal growth factor receptor)
- ERBB2 (erb-b2 receptor tyrosine kinase 2)
- TP53 (tumor protein p53)
- BRAF (B-Raf proto-oncogene, serine/threonine kinase)
- CTNNB1 (catenin beta 1)
- MSH2 (mutS homolog 2)
- PDCD1 (programmed cell death 1)
- PIK3CA (phosphatidylinositol-4,5-bisphosphate 3-kinase catalytic subunit alpha)
- S100A1 (S100 calcium binding protein A1)
- S100B (S100 calcium binding protein B)
- AFP (alpha fetoprotein)
- AKT1 (AKT serine/threonine kinase 1)
- ALB (albumin)
- ALK (ALK receptor tyrosine kinase)
- CALCA (calcitonin related polypeptide alpha)
- CD40 (CD40 molecule)
- CDK2 (cyclin dependent kinase 2)
- CDKN2A (cyclin dependent kinase inhibitor 2A)
- CREM (cAMP responsive element modulator)
- CYLD (CYLD lysine 63 deubiquitinase)
- CYP1A1 (cytochrome P450 family 1 subfamily A member 1)
- CYP2E1 (cytochrome P450 family 2 subfamily E member 1)
- EGF (epidermal growth factor)
- EWSR1 (EWS RNA binding protein 1)
- EFEMP1 (EGF-like fibulin extracellular matrix protein 1)
- MLANA (melan-A)
- GNAS (GNAS complex locus)
- MSH6 (mutS homolog 6)
- HRAS (HRas proto-oncogene, GTPase)
- IFN1@ (interferon, type 1, cluster)
- IFNA1 (interferon alpha 1)
- IFNA2 (interferon alpha 2)
- IFNA13 (interferon alpha 13)
- IFNA17 (interferon alpha 17)
- IRF2 (interferon regulatory factor 2)
- KRAS (KRas proto-oncogene, GTPase)
- MCM2 (minichromosome maintenance complex component 2)
- MEN1 (menin 1)
- MLH1 (mutL homolog 1)
- NRAS (NRAS proto-oncogene, GTPase)
- PDGFRA (platelet derived growth factor receptor alpha)
- PMS2 (PMS1 homolog 2, mismatch repair system component)
- UBL3 (ubiquitin like 3)
- PRKAR1A (protein kinase cAMP-dependent type I regulatory subunit alpha)
- PTEN (phosphatase and tensin homolog)
- RAF1 (Raf-1 proto-oncogene, serine/threonine kinase)
- RREB1 (ras responsive element binding protein 1)
- SDHD (succinate dehydrogenase complex subunit D)
- SMARCB1 (SWI/SNF related BAF chromatin remodeling complex subunit B1)
- TLR4 (toll like receptor 4)
- TSC1 (TSC complex subunit 1)
- TSC2 (TSC complex subunit 2)
- TYR (tyrosinase)
- XIST (X inactive specific transcript)
- XRCC1 (X-ray repair cross complementing 1)
- XRCC3 (X-ray repair cross complementing 3)
- KDM5C (lysine demethylase 5C)
- TNFSF9 (TNF superfamily member 9)
- ZHX2 (zinc fingers and homeoboxes 2)
- PDE11A (phosphodiesterase 11A)
- MRTFB (myocardin related transcription factor B)
- AMER1 (APC membrane recruitment protein 1)
- MIR141 (microRNA 141)

Disease: Single tumor
UMLS: C1298180
